THIRAM
Homo sapiens, Harmonizome dataset DGIdb Drug Targets 2026

Link: https://dgidb.org/results?searchType=drug&searchTerms=THIRAM
Set type: drug
Association: protein-drug associations by data aggregation and curation
Measurement: association by data aggregation

Genes (23):
- BBOX1 (gamma-butyrobetaine hydroxylase 1)
- GAPDH (glyceraldehyde-3-phosphate dehydrogenase)
- MDM2 (MDM2 proto-oncogene)
- PKM (pyruvate kinase M1/2)
- RXRA (retinoid X receptor alpha)
- RORC (RAR related orphan receptor C)
- KAT2A (lysine acetyltransferase 2A)
- HTT (huntingtin)
- HSP90AA1 (heat shock protein 90 alpha family class A member 1)
- JAK2 (Janus kinase 2)
- PLK1 (polo like kinase 1)
- HPGD (15-hydroxyprostaglandin dehydrogenase)
- ATXN2 (ataxin 2)
- KDM4E (lysine demethylase 4E)
- KCNH2 (potassium voltage-gated channel subfamily H member 2)
- ALDH1A1 (aldehyde dehydrogenase 1 family member A1)
- HSD17B10 (hydroxysteroid 17-beta dehydrogenase 10)
- GMNN (geminin DNA replication inhibitor)
- VDR (vitamin D receptor)
- NFE2L2 (NFE2 like bZIP transcription factor 2)
- EHMT2 (euchromatic histone lysine methyltransferase 2)
- CYP3A4 (cytochrome P450 family 3 subfamily A member 4)
- AR (androgen receptor)
